Pathway: Transcriptional Regulation by TP53
Species: Rattus norvegicus
Database: Reactome, Enrichment Map gene sets
Identifier: R-RNO-3700989.1
Note: members projected from human orthologs

Genes (296):
Ccnb1, Cdk5r1, Gtf2h2, Pou4f1, Rad9b, Mta2, Prkaa1, Kat5, Rfc5, Atm, Tp73, Polr2g, Cdc25c, Aurkb, Polr2d, LOC120097531, Mapkap1, Cycsl3, Lamtor4, Sgk1, Cnot4, Cdk13, Taf9, Supt5h, Ppp2r5c,
Ppp1r13l, Prdx1, Mbd3, Rpa3, Tbp, Mapkapk5, Coxfa4, Cox7a2, Ell, Cdk9, Topbp1, Rbbp7, Ccnk, Ccnt1, Polr2i, Hipk1, Cox5b, Taf2, Akt1, Rragd, Cnot6, Cnot1, Tp53, Taf15, Nelfb,
Jmy, Polr2f, mt-Co1, Npm1, Atr, Bard1, Rabggta, Tcea1, Ywhaq, Pip4k2a, Gtf2h1, Cdk2, Rmi1, Tsc2, Ing2, Cox5a, Ttc5, Eloa-ps3, Tp53bp2, Brpf3, Ywhah, Ccnt2, L3mbtl1, Igfbp3, Casp2,
Rptor, Tp53rka, Tsc1, Cdkn1b, Exo1, Mapk14, Ep300, E2f8, Tpx2, Gatad2a, Lamtor5, Eloa2l, Ccne2, Cox6b2, Cnot10, LOC120098305, Sesn3, Supt4h1, Polr2j, Cnot12, Gpx2, Ercc2, Mdm4, Phf20, Brd7,
Ywhab, Eloa, Rffl, Cnot9, Pcna, Brca1, Cradd, Cox7c, G6pd, Gls, Sfn, Cdk7, Smyd2, Pdpk1, Chek2, Ubbl1, Akt2, Dyrk2, Ehmt1, Ddit4, Taf12, Chm, E2f7, Rraga, Rictor,
Plk3, Prdx2, Prkag1, Brd1, Ssrp1, Polr2c, Ercc3, Cnot11, Higd1c, Akt3, Csnk2a2, Ctdp1, Taf13, mt-Co2, Usp2, Wrn, Noc2l, Prkag2, Ing5, Slc38a9, ENSRNOG00000066475, Ehmt2, Tmem219, Hdac2, Taf10,
Taf7, Ppp2r1a, Cpap, Tp63, Top3a, Btg2, Steap3, Mnat1, Rfc3, Ywhaz, Rragc, Gtf2h5, Prmt5, Aurka, Pip4k2c, Zfp385a, Taf5, Blm, Rfc4, Lamtor3, Gls2, Taf4, Tp53rkb, Rabggtb, Taf6,
Pip4p1, Ccne1, Rad9a, Gtf2h3, mt-Co3, Brip1, Cdkn1a, Ccnh, LOC120097457, Gsr, Chek1, Ccng1, Usp7, Kat6a, Rpa1, Nelfa, Ppp1r13b, Mdm2, Hdac1, Atrip, Prr5, Mlst8, Txn1, Mapk11, Rad50,
Gadd45a, Gatad2b, Prdx5, Rragb, Taf11, Ppp2cb, Ubb, Chd3, Lamtor1, Csnk2a1, Plk2, Kmt5a, Cnot6l, Nbn, Gtf2f1, Ppp2ca, Rbbp8, Supt16h, Rnf34, Gtf2f2, Eloc, Pip4k2b, Tigar, Cnot7, Prkab2,
Rpa2, Brpf1, Pidd1, Sesn1, Gpi, Rps27a, Pml, Cox8a, Ubc, Cox6a1, Cox4i1, Hus1, Banp, Prkab1, Ccna2, Meaf6, Taf7l-ps1, Rheb, Taf4b, Cox7b, Pou4f2, Csnk2b, Pin1, Stk11, Cnot3,
Daxx, Cdkn1c, Nelfcd, Cox8c, Elob, Mre11, AC109542.1, Ywhae, Sesn2, Eloa-ps1, Polr2e, Cdk5, Cnot8, Txnrd1, Cox4i2, Polr2a, Cox6c, Nuak1, Ppp2r1b, Rhno1, Cox6b1, Taf1, Chd4, Cdk1, Cycsl2,
Rfc2, Taf9b, Cox7a2l, Prkag3, Nelfe, Mtor, Rad1, Ywhag, Bnip3l, Cnot2, Cdk12, Rad17, LOC134478826, Bax, Ccna1, Polr2b, Rmi2, Map2k6, Dna2, Cycs, Cox6a2
